# AKAP7

Organism: Homo sapiens
Source: miEAA, miRTarBase mature

microRNAs (5):
- hsa-miR-192-5p
- hsa-miR-215-5p
- hsa-miR-24-3p
- hsa-miR-375-3p
- hsa-miR-484
